Organism: Macaca mulatta
Source: Gene Ontology annotations
Aspect: biological process
Evidence codes: IEA electronic annotation

Genes annotated directly (1):
- RECK (reversion inducing cysteine rich protein with kazal motifs): involved in, IEA

GO term: regulation of establishment of blood-brain barrier
Any process that modulates the rate, frequency or extent of the establishment of the blood-brain barrier, a selectively permeable structural and functional barrier that exists between the capillaries and the brain.
Identifier: GO:0090210
Synonyms: regulation of establishment of BBB
Parent terms: is a regulation of cell development
Regulates: regulates establishment of blood-brain barrier
